Organism: Rattus norvegicus
Source: Rat Genome Database disease ontology annotations
Evidence codes: ISO sequence orthology

Genes annotated directly (5):
- Braf (B-Raf proto-oncogene, serine/threonine kinase): ISO from ClinVar PMID:14508525
- Dicer1 (dicer 1 ribonuclease III): ISO from ClinVar PMID:19556464
- Drosha (drosha ribonuclease III): ISO from ClinVar PMID:27993330
- Puf60 (poly-U binding splicing factor 60): ISO from ClinVar PMID:25741868
- Dgcr8 (DGCR8 microprocessor complex subunit): ISO from ClinVar PMID:27993330

Further genes annotated to more specific terms (2):
- Atrx (ATRX, chromatin remodeler)
- Kbtbd4 (kelch repeat and BTB domain containing 4)

Disease: pineoblastoma
A pineal gland neoplasm located in the brain.
Identifier: DOID:1664
Synonyms: pineal PNET; pineoblastomas
Parent terms: is a pineal gland cancer
Child terms with annotated genes: pineal parenchymal tumor of intermediate differentiation (2)
